Organism: Homo sapiens
Source: singleCellBase
Tissue: Decidua

Markers, PMID 33300223 (3):
- CD80 (CD80 molecule)
- CD86 (CD86 molecule)
- CD83 (CD83 molecule)

Cell type: Dendritic cells, Decidua
Papers: Single-cell RNA sequencing reveals heterogeneity and differential expression of decidual tissues during the peripartum period
